cystinuria type B
Homo sapiens, GenCC gene-disease validity submissions

Identifier: MONDO:0019746

Genes (1):
- SLC7A9 (solute carrier family 7 member 9): supportive (semidominant, Orphanet) PMID:21255007
